GO term: nuclear aryl hydrocarbon receptor complex
Species: Caenorhabditis elegans
Database: Gene Ontology annotations
Description: An aryl hydrocarbon receptor (AhR) complex found in the nucleus; ; consists of ligand-bound AhR and the aryl hydrocarbon receptor nuclear translocator (ARNT).
Identifier: GO:0034753
Synonyms: nuclear AhR complex; nuclear AHRC
Parent terms: is a aryl hydrocarbon receptor complex; is a nuclear protein-containing complex
Aspect: cellular component
Evidence codes: ISS sequence or structural similarity

Genes annotated directly (1):
- ahr-1 (Aryl hydrocarbon receptor protein 1): is active in, ISS
